Organism: Homo sapiens
Source: CellMarker 2.0
Tissue: Blood
Condition: normal

Marker genes (19):
- ITGA2B (integrin subunit alpha 2b): reported as CD41; experiment (PMID 32351704, 33352111); review (PMID 31048353)
- FUT4 (fucosyltransferase 4): reported as CD15; single-cell sequencing (PMID 26541609)
- CAVIN2 (caveolae associated protein 2): experiment (PMID 32351704)
- CD14 (CD14 molecule): single-cell sequencing (PMID 26541609)
- PPBP (pro-platelet basic protein): experiment (PMID 32351704, 32554932, 32783921, 34521850); review (PMID 34785648)
- MYL9 (myosin light chain 9): experiment (PMID 32351704)
- CD42: review (PMID 31048353)
- NRGN (neurogranin): experiment (PMID 32351704)
- GNG11 (G protein subunit gamma 11): experiment (PMID 32351704)
- CCL5 (C-C motif chemokine ligand 5): experiment (PMID 32554932)
- FLI1 (Fli-1 proto-oncogene, ETS transcription factor): experiment (PMID 33352111)
- ITGB3 (integrin subunit beta 3): reported as CD61; review (PMID 31048353)
- TUBB1 (tubulin beta 1 class VI): experiment (PMID 32351704)
- PIG6B: experiment (PMID 32351704)
- CD33 (CD33 molecule): single-cell sequencing (PMID 26541609)
- GP9 (glycoprotein IX platelet): experiment (PMID 33352111)
- SPARC (secreted protein acidic and cysteine rich): experiment (PMID 32351704)
- PF4 (platelet factor 4): experiment (PMID 32351704, 32554932)
- CD41A: experiment (PMID 31070582)

Cell type: Megakaryocyte, Blood
Cell Ontology: CL:0000556
Papers: Distinct routes of lineage development reshape the human blood hierarchy across ontogeny. Science (New York, N.Y.) 2015 (PMID 26541609) | Proposed diagnostic criteria for classical chronic myelomonocytic leukemia (CMML), CMML variants and pre-CMML conditions. Haematologica 2019 (PMID 31048353) | Gene-centric functional dissection of human genetic variation uncovers regulators of hematopoiesis. eLife 2019 (PMID 31070582) | Single-cell RNA sequencing reveals the heterogeneity of liver-resident immune cells in human. Cell discovery 2020 (PMID 32351704) | Single cell RNA sequencing identifies an early monocyte gene signature in acute respiratory distress syndrome. JCI insight 2020 (PMID 32554932) | Single-Cell Sequencing of Peripheral Mononuclear Cells Reveals Distinct Immune Response Landscapes of COVID-35 and Influenza Patients. Immunity 2020 (PMID 32783921) | Integrative Single-Cell RNA-Seq and ATAC-Seq Analysis of Human Developmental Hematopoiesis. Cell stem cell 2020 (PMID 33352111) | Single-cell RNA sequencing of peripheral blood mononuclear cells from acute Kawasaki disease patients. Nature communications 2021 (PMID 34521850)
